# vesicle organization (GO:0016050)

Organism: Caenorhabditis elegans
Source: WormEnrichr library GO Biological Process AutoRIF Predicted zscore
Set type: genes predicted for the term from their co-expression with genes already linked to it

Genes (200):
ptl-1, rab-3, W05H12.1, npr-2, H10E21.5, cest-19, seb-3, srsy-2, VM106R.1, cab-1, F54C9.7, tyra-3, nca-2, slo-1, gbb-1, twk-2, lgc-46, drn-1, C26D10.6, T28D6.5, dgk-3, klp-4, marc-5, atln-2, tpa-1,
olrn-1, hda-4, shl-1, M03C11.1, cfi-1, plc-1, aexr-3, dgk-1, sul-2, rbf-1, nssp-70, mig-39, unc-80, daf-37, eat-4, dyn-1, gar-2, egl-2, snt-3, T12A7.2, dmsr-8, crf-1, hif-1, rhgf-1, nrsn-1,
pdf-1, flp-1, mfsd-6, tom-1, F32B5.7, gar-1, inx-1, sta-1, npr-7, lev-10, amt-3, pde-3, tbc-8, nep-21, dop-5, lin-14, sad-1, dgk-5, unc-9, jip-1, rgs-6, mgl-2, ubc-17, kcnl-1, nanp-1,
pdfr-1, aat-5, bug-1, syd-1, ilcr-1, unc-2, arcp-1, sipa-1, C29H12.6, kin-1, snt-4, ida-1, unc-104, jnk-1, grk-2, pde-4, daf-5, egl-10, F54G2.1, unc-77, unc-10, abts-3, frm-3, ncx-4, ckr-2,
cal-4, ncs-2, nlp-14, nep-11, sue-1, tbc-16, H01G02.3, dop-2, nrx-1, clh-2, cdka-1, cpx-2, nlp-13, frm-8, pde-1, kin-2, tba-5, npr-3, unc-7, unc-43, mgl-3, lec-3, pitp-1, frpr-9, unc-13,
ssr-2, dop-1, F19C6.3, egl-8, F21D12.3, tax-6, K09E9.4, F54E4.3, T07F12.4, unc-41, unc-103, arrd-17, DH11.5, C03H5.6, cmk-1, nlp-18, kcc-2, dmsr-1, F28E10.1, trk-1, ZK265.7, trp-2, flp-18, flp-7, unc-36,
pghm-1, ubc-21, lim-9, qui-1, kvs-3, egl-3, Y54G2A.26, gpa-7, unc-18, pll-1, K05F1.6, nep-26, lgc-39, unc-64, cpna-5, gpcp-1, nssp-61, glc-3, glb-25, ptp-3, cah-6, egl-21, clip-1, unc-1, ccb-1,
nhr-157, Y47A7.2, mpz-1, xbx-5, rimb-1, camt-1, nlp-8, cha-1, fmil-1, F10E7.9, ZC581.9, glb-24, unc-79, unc-17, cho-1, gbb-2, aex-3, prhg-1, zig-5, jph-1, lgc-56, sbt-1, rpy-1, nssp-60, madd-4
